# Leber Congenital Amaurosis

Organism: Homo sapiens
Source: Enrichr library DisGeNET
Set type: genes associated with a disease
Resource: https://www.disgenet.org

Genes (61):
- ABCA4 (ATP binding cassette subfamily A member 4)
- ADH7 (alcohol dehydrogenase 7 (class IV), mu or sigma polypeptide)
- AIPL1 (AIP like 1 HSP90 co-chaperone)
- BCL2 (BCL2 apoptosis regulator)
- CEP290 (centrosomal protein 290)
- CLTA (clathrin light chain A)
- CNGA3 (cyclic nucleotide gated channel subunit alpha 3)
- CNGB3 (cyclic nucleotide gated channel subunit beta 3)
- CRB1 (crumbs cell polarity complex component 1)
- CRB2 (crumbs cell polarity complex component 2)
- CRX (cone-rod homeobox)
- EGF (epidermal growth factor)
- ENO2 (enolase 2)
- F9 (coagulation factor IX)
- FST (follistatin)
- GDF6 (growth differentiation factor 6)
- GIGYF2 (GRB10 interacting GYF protein 2)
- GUCA1A (guanylate cyclase activator 1A)
- GUCA1B (guanylate cyclase activator 1B)
- GUCY2D (guanylate cyclase 2D, retinal)
- GUCY2F (guanylate cyclase 2F, retinal)
- HSD17B6 (hydroxysteroid 17-beta dehydrogenase 6)
- IFT140 (intraflagellar transport 140)
- IFT38 (intraflagellar transport 38)
- IMPDH1 (inosine monophosphate dehydrogenase 1)
- IMPG1 (interphotoreceptor matrix proteoglycan 1)
- IMPG2 (interphotoreceptor matrix proteoglycan 2)
- IQCB1 (IQ motif containing B1)
- KCNA3 (potassium voltage-gated channel subfamily A member 3)
- KCNJ13 (potassium inwardly rectifying channel subfamily J member 13)
- LCA5 (lebercilin LCA5)
- LPCAT1 (lysophosphatidylcholine acyltransferase 1)
- LRAT (lecithin retinol acyltransferase)
- MEF2A (myocyte enhancer factor 2A)
- MEF2C (myocyte enhancer factor 2C)
- MT-ND4 (mitochondrially encoded NADH dehydrogenase 4)
- MYO7A (myosin VIIA)
- NINL (ninein like)
- NMNAT1 (nicotinamide nucleotide adenylyltransferase 1)
- NRL (neural retina leucine zipper)
- OTX2 (orthodenticle homeobox 2)
- PALS1 (protein associated with LIN7 1, MAGUK p55 family member)
- PCYT1A (phosphate cytidylyltransferase 1A, choline)
- PDE6A (phosphodiesterase 6A)
- PDE6B (phosphodiesterase 6B)
- PEX1 (peroxisomal biogenesis factor 1)
- PNPLA6 (patatin like domain 6, lysophospholipase)
- PRPH (peripherin)
- PRPH2 (peripherin 2)
- PTPRC (protein tyrosine phosphatase receptor type C)
- RD3 (RD3 regulator of GUCY2D)
- RDH12 (retinol dehydrogenase 12)
- RPE65 (retinoid isomerohydrolase RPE65)
- RPGR (retinitis pigmentosa GTPase regulator)
- RPGRIP1 (RPGR interacting protein 1)
- RPGRIP1L (RPGRIP1 like)
- SLC38A8 (solute carrier family 38 member 8)
- SPATA7 (spermatogenesis associated 7)
- TAP2 (transporter 2, ATP binding cassette subfamily B member)
- TUB (TUB bipartite transcription factor)
- TULP1 (TUB like protein 1)
